USF2 H1HESC HG19
Homo sapiens, ChEA3, ENCODE ChIP-seq library

Content: genes bound by the factor in one ENCODE ChIP-seq experiment

Putative targets (1825):
ILK, VAC14, METAP2, PPIH, GATC, BFAR, KAZALD1, SPRYD7, ARL5B, METTL4, GPR160, ABITRAM, TBL2, DCAF8, BNIP3L, RILP, PKM, DTX3, ANXA6, TRA2B, RAB22A, PAAF1, ETV5, ANXA4, CRISP2,
TMCO6, PDCD4, LIPT2, MRPL17, MTCH2, EAF2, DBNL, MRPS35, ZBTB49, HS1BP3, ELAC1, SOCS4, ARHGAP12, PNMA3, MRPL22, ETF1, EBPL, ARHGDIA, CELSR3, PON2, HMGB2, MTERF4, RHEBL1, KCTD5, DMAC2L,
BRMS1, ARMC9, RHCG, RRS1, ZBTB40, ZIC1, HAUS4, WIF1, EARS2, GPAT4, GPAM, LATS2, FBXO33, AKAP8, TECPR1, ITPR1, SUZ12, OSGEP, LMAN2L, SPSB3, MAP4K5, NEK9, GSTK1, EXD3, TOMM22,
DENR, TSLIG3A, TMEM94, SLTM, DSN1, RFXAP, TCEAL3, RMND1, CSTB, HMOX2, SLC35A4, FOXRED1, IMPACT, ADAMTS15, DEPDC1, GOPC, SOAT1, RPL10, HMBS, AUP1, PDZD9, LYSMD4, TSEN34, SLC25A33, RGL2,
LINC00265, RAD51, REEP5, GNAI3, ANGEL2, DNAJC30, MNS1, PDPN, ZC3H3, MIMS1, NPC1, IPO4, ARAP1, SUMO3, UBA2, ZC3H14, RPS9, ZNF670-ZNF695, MILIP, AOX1, ATP6V0B, RPL31, QPRT, COMMD9, CYP51A1,
RANBP2, HAS2-AS1, RASAL3, ZNF100, DYNC1LI1, ZNF180, STK35, TUBA1C, XPA, PCDH10, SERPINB1, NUAK2, SYNRG, GNL2, ERICH6, AP1S3, TXLNG, TMEM214, HCFC1, KLHL24, ELK1, FGF9, COIL, EPOR, PSD,
SMARCA5, DENND6A, WEE1, NADK2, FBXW9, HEMK1, OIP5, CUX1, SMCHD1, IL1RAP, CACNG7, HCCS, ATP6V1B2, RPS8, CA5BP1, NPRL3, IRAG1-AS1, B3GAT3, MVD, KCNH1, RBM43, ANKRD11, SLC35E3, CCAR1, GRIK4,
COXFA4L2, RNF144B, BYSL, U2AF1, HELQ, TMEM62, CSTF2, ELP1, ANGEL1, ASF1A, SEPSECS, ACCS, MIR181A2HG, COPS7B, SLC35A3, WDHD1, RAB11B, GCHFR, NAT10, FOXM1, DNAJB14, DTNA, TVP23B, CALML4, PCLO,
SWI5, ZNF485, MIR4453HG, APPL1, DARS2, BCDIN3D, ZNF92, CCDC66, BAP1, RBL2, ZNF638, CITED2, VPS37B, RNF141, ARFGAP3, EYA3, RUFY1, RAPSN, QTRT2, TMEM97, GPR150, VPS26A, CDKN2AIP, E4F1, TDP2,
CHMP1B, RPS15, ZNF622, AKR1A1, ZNF878, TPST1, AFG2A, TIMM10, API5, MAPK1IP1L, TRIAP1, NDUFS3, YARS2, CDK6, ZFP69B, GNB1L, METTL23, SKP2, FAM50A, KLHL12, EHD3, ERLIN2, STARD7, PTGS2, IMPDH2,
ARF6, SLC25A37, TRAPPC6B, LEF1, DYNLL1, ZSWIM2, RCBTB1, ENPP5, FARSA, ANKRD37, RAB5B, SLC66A1, TUT4, XTBD1, VPS11, ZBTB25, SCAP, P2RY2, ZNF724, ZNF30, MRPL15, ARMCX6, PRDM10, KIF13B, DDX20,
MIR4707, BRIX1, GALT, SLC25A32, DNAJC12, CHAF1A, MTIF2, IQCB1, ZFAND1, GDAP1L1, SF3A3, DDX31, UBXN10, ZNF621, PRPF39, GAREM2, SLC25A39, MIR4522, ZNF542P, USE1, TSR2, TDG, SRFBP1, CDC26, VASP,
IPPK, KLHL9, ADPRS, NDC80, WASHC5, NDUFA13, ZNF549, INPP5B, NHLRC1, ACAD10, COG6, RBMXL1, ATAD1, CTF1, DRC5, KCNK17, CSPP1, DIRAS2, MTF2, MYH9, OPA1, CD59, TBL3, HSPBAP1, CPVL,
JADE2, TOMM5, GNPDA2, TLE3, SERGEF, BEND3, ZNF844, CPQ, IVNS1ABP, SFXN5, NKAIN1, MRPS16, LINC02381, GAS2L3, CDKN2B-AS1, WDR77, POLR3K, INSIG1, POLB, TTC12, GINS4, CRLS1, DNAJC16, WSB2, PPARGC1A,
CLEC16A, TEX12, TXNRD1, SH3GL2, FANCL, MRPL40, MCM2, MRPL20, RPS20, DPP4, LNX1, VPS28, SLC12A7, ANKS3, NIPSNAP3B, TIMMDC1, HJURP, TCEAL9, RGL1, MYL12A, GAA, AMZ2, TMED9, NOS3, SECISBP2L,
ERCC6L, CLASP2, BRI3, GPRC5A, CEP126, PIAS2, SCFD1, POLR3C, AP3B2, APTX, BIRC3, OCIAD2, MCCC1, ZNF367, RAB31, SEC23IP, UROD, GEMIN8, ACSL3, CCDC40, NEAT1, SLC25A10, SYT6, HPS1, IP6K3,
TMEM59, PKP1, SNHG15, SSH2, MADD, XPNPEP1, CEP63, VPS41, MIR935, SCFD2, ZNF341, RPS28, ALG5, SYP, MCCC2, NAF1, FLVCR2, RPS21, GRHL2, RPL26L1, DPY19L2, GMFB, THADA, CHM, BHLHE41,
RBX1, CCNB2, TXNL1, CHD9, DUSP15, SACK1B, ASXL2, NOL8, DGAT1, BTG3, TRIM25, RPL36, SEC13, SAP30L, ARHGEF37, PCBP1-AS1, LGALS3BP, SRP9, FKBP11, LZTFL1, FHIT, AQR, DEPDC7, HMOX1, SWAP70,
C1RL-AS1, HACE1, GCDH, SRRD, ADGRG6, BCL2L1, TCEAL8, CD46, CCDC61, TBC1D5, HMGCL, FABP5P3, THAP5, CHD2, GATAD1, GPR151, IL10RA, MTSS2, GLB1, MRPL55, GUF1, CIBAR1-DT, NSMCE2, ANXA7, MLF2,
KIDINS220, HOXB4, CBS, SNX8, POGLUT2, C1QBP, SIL1, CHMP4C, KIAA1191, GPATCH3, PET117, TAF4B, KIF23, LMCD1, DDX24, ITFG1, EPHB1, RNF8, HNRNPAB, IDI2-AS1, NT5E, TMEM184C, NDUFA6, ZNF233, ZNF711,
TMEM232, GFM2, GLT8D2, ZNF830, ANKRD39, LRRC40, RASGRF1, ARMC1, ALG8, ERMP1, DGKE, NOLC1, PIGU, FUZ, IKZF4, COX4I1, SSNA1, PLEKHH3, PIP4K2C, MRTFA, RPA2, ATF7IP2, ZNF266, KLLN, VPS36,
DHX40, ZNF628, PCNA, ZNF513, NPM2, RLF, ATP6V1E1, AP5Z1, RP2, FGGY, ESCO1, HMGN2, IFT38, SMAD5, MORC3, SIKE1, RPP30, TMBIM6, ULBP2, BRF2, SECISBP2, SRSF9, DPH6, OSBPL1A, G3BP1,
TKFC, ZNF682, MPV17, POLR3E, SENP2, TAFA4, IRS2, RNF13, RAB3GAP2, TIMM8A, TRPM7, DDX55, TOMM20L, NOP10, ATF2, ADAMTS6, CDKL2, TMEM169, MCM10, LDHA, TFIP11, F2RL1, CKLF, NOP2, EIF4EBP3,
MFAP1, LRRC71, CDK2AP2, SNORD36B, CDKN2D, SDCBP, DNAJC9, SEPTIN2, ZFAND5, METTL9, RNASEK, RPGRIP1L, FAM111A, TFCP2L1, PIGW, STK4, POP7, TMEM132A, SLC26A11, DSTYK, FAM151B, PCID2, GSTCD, ANK2, HAP1,
ALDH1B1, MKNK1, F11R, NXF1, DCP1A, RNF166, WBP2NL, NME2, FANCD2, IRF9, DYDC2, THUMPD2, SLC25A16, MRPL21, SLFN13, MIR4519, EMC6, QPCTL, HCFC2, DNAH14, EIF4G1, SDAD1, SMNDC1, B3GNT9, ACTR3,
BRDT, DCTN4, FANCC, TMEM52, SPCS2, ANTKMT, LIG3, FAM114A2, SLC35A2, SHISAL2B, BUD13, CEP192, ZNF93, CLCN6, DUSP18, TCP11, PRPF18, GGA2, NAPB, OSTM1, SETD6, HMGXB3, ESF1, CCDC122, NSMAF,
RPS10-NUDT3, VRK2, SRRM1, BCL2L13, QRSL1, TMEM179B, VTI1B, RARA, RPPH1, LINC01816, SNX16, DLD, VAPA, ACADVL, LYN, SUPT4H1, XPO1, PAK1IP1, DYDC1, POLR3H, RP9P, TBC1D13, HINFP, PDK3, ENC1,
STX16, PSPH, UNC50, NDUFV1, ST7, CLUHP3, SLC25A36, ADPGK, BAG2, GUCY1B1, ENOPH1, GLB1L3, FH, YWHAG, FBXL15, KBTBD3, MCM8, PIM2, ZNF431, TMEM175, AMDHD2, EXOSC6, WDR25, NAPRT, CASP2,
MLPH, ZNF747, CKS1B, JOSD2, RB1CC1, OSBPL8, ACLY, ENOSF1, CACNA1B, ATF1, DDX19A, UGT8, ATG5, CLCN4, POP1, TMEM135, YDJC, ZNF781, GTPBP4, HEMK2, GIT2, DHX37, ABRAXAS2, LYAR, TCEAL7,
TRMT1, RNF6, WSCD2, ZNF575, RUNDC1, HEXIM2, CORO1B, UTP14A, LHX2, HAGH, PITPNB, RAB33B, PDE4A, GSTM4, DPY19L2P4, ARX, SNORD35A, ADAMTS14, CD63, YEATS4, CALHM1, TAC1, ALG13, TCAF1, ZNF286A,
HDHD5-AS1, EZH1, SPRYD4, ZNF655, HLA-E, TXLNA, ABR, PDCD2, NHP2, PKN1, CCDC102B, ECEL1P2, TGS1, SLC16A1, USF2, CAB39, ZNF331, HSP90AB1, RAB7A, GTPBP8, PPP1R15A, SCG5, CKLF-CMTM1, XPO5, ACAD9,
FKBP15, PRKAR1B, CRB3, CYB561A3, DNASE2, PLIN5, PSMA2, FBXL2, USP8, MRS2, HECTD3, FKBP2, BBS10, ADHFE1, BORA, ATP6V1D, CDH1, AFG1L, COMMD4, PHF20, MIR564, HAAO, MRPL51, PTEN, GOT2,
CATSPERG, ALKBH5, CEP164, FAM13A, GTF2A1, GTF3C6, ATP13A1, ANKRD2, RPL19, IPO11, ZNF785, PRXL2A, SPPL2A, EIF2B1, MCAT, SEMA6A, ZMAT4, BNIP1, SUGT1, EFHD1, DARS1, PRMT3, IMPA1, HPS4, USP15,
GNS, CENPL, NR3C2, CKAP2, KPNA3, INTS12, RAD54L, FDX2, OCEL1, HOTAIRM1, RNF149, DPAGT1, RPRD1B, SH3BGRL3, SQLE, IDUA, SERAC1, MTX3, CCAR2, INTS6L, RAPGEF6, ABHD4, BATF2, VEZT, POLE2,
UBE2G2, PLCG2, PEBP1, DSTN, BOLL, TTC33, SPOCD1, TMEM198, TMBIM1, ESYT3, CHCHD5, TNFAIP8, NDUFB9, LIG4, HOXC9, GGCT, PSMA8, PUM1, NEIL2, RNF122, URB2, RABGAP1, MIR3178, PRR15, TRMT2A,
MRPL2, CRY1, MKRN2, CDH15, TTC1, TMEM101, ATP1A1, SMU1, EMC3, PCYT2, UNC93B1, NMUR1, FAM133B, CENPM, RRM1, FAHD1, NF2, ADAR, CDK7, TMEM170A, ASNSD1, CHST8, RPS19BP1, KCNN3, EIF2B3,
S100A10, TDRD12, ETFA, BNIP3, DRG2, HOXA1, UTP20, GADD45B, TRAPPC2L, MRPL38, ARL2-SNX15, COG8, VPS35, TSC22D4, ESRP2, GRAMD1C, TSPAN3, HNRNPA1P10, HCG11, PYCR2, ATP6V0A2, LDHC, FRG1, PRKCSH, MAPRE1,
TBCD, MYO19, KBTBD8, ATF6B, IRAK3, IFI30, ALDH18A1, TMEM186, ANLN, ZNF486, EIF2A, TRNT1, TOB2, RTCA, HTR3A, GIGYF2, SNHG7, CYB561, MLF1, SSBP1, MRPL24, AARS2, KCTD21, BRWD1, APEX1,
ATP7B, ANKZF1, RNF7, SAP30, TM9SF3, FIBP, MFN1, PDHB, DNA2, HDDC3, MIR93, NEU1, TACO1, NUP107, WDR83OS, SNORD110, PUS7L, ERCC4, MXD3, TMED5, GMDS, LAMA2, SLC12A2-DT, SDF4, THSD1P1,
DCTN5, RAD1, CDK5RAP3, ZBED3, YJU2B, N4BP3, DPP7, CALM2, N4BP2L1, ATP8B5P, WASHC2A, CDK5RAP1, POLR2G, GTF2H5, ELF3, TBC1D8, PIBF1, SF3B1, XYLB, DLEU1, IGHMBP2, UBE4A, KPNB1, DHX33, RPL23,
OPRD1, HLF, ARFGEF2, TBC1D15, TMX4, SLC37A2, ZHX2, ARMCX1, OPA3, DIAPH2, MIR1914, ZNF700, RABEP1, GRIA1, EFNB3, ARMC3, CALR3, MRPS34, BUD23, UBXN2B, TSLIG3C, MRPS2, NUP133, MTR, RND1,
ACP2, ERP29, PNPO, CEP57, SLC30A9, FBXO5, FBL, SYTL2, TSPYL2, GCC1, TRIP4, DUS2, MKRN1, NEUROG1, DDX19B, SYCE2, APOE, PRPF6, LSM1, ALKBH2, ITSN2, RPS2, AGO1, INTS6, PHAX,
PLBD1, NAP1L5, TUBA3D, HSPH1, DCAF4, TBCEL, RPN1, PFAS, IPO7, APC2, PIGY, RASL10B, PLA2G6, SLC26A10P, TAF7L, FDPS, PEX14, EPM2AIP1, HSDL1, CCDC169, GALNT9, CA12, ZKSCAN1, RASAL2, RBM45,
LYSMD3, WDR17, TNKS2, CES3, NEK7, UBE2B, PRIM1, NFS1, NFAT5, ULK2, JMJD6, MMAA, UBE2V2, RAB24, THOC1, SLC9A8, CAPZA2, TPD52L2, STX16-NPEPL1, SLC60A2, SEC14L1, C1QTNF2, COMMD8, PDCD5, PSMG3-AS1,
WASHC4, MIR3928, MRPL45P2, ATG2A, KAT8, TK1, GTF2B, NARF, DNMT3A, MYO5C, PFKFB2, CCDC169-SOHLH2, EPB41L5, LRRC59, DOK5, SLC4A10, RAB29, SNIP1, TADA1, RFC4, RPRD1A, ZNF594, MST1R, MCM5, SLC39A14,
FBXO32, OPN5, DCUN1D5, DFFA, VMA12, RBM6, ACP1, STXBP2, SRSF6, AEN, TMEM102, ZFAND3, LTV1, DYNLT3, COQ8A, UBXN1, BACH2, ZC3HC1, RHOB, FOXRED2, NARS2, TSLIG3B, SH3BGR, WFDC3, SLC22A17,
TSN, IFNLR1, RNF2, VGLL4, PHC3, ZNF614, CEP55, TMEM116, EIF2AK1, SH3YL1, DEPDC4, PPP1R9A, KLF3, DDX18, JADE1, WARS1, ZNHIT2, BTG1, PBXIP1, ZNF587, ATAD2B, HEXB, HPCAL4, WDR41, TRIM24,
MIX23, HAUS5, PKN3, UQCRFS1, FSIP1, ZNF777, EI24, NRP2, CIPC, ARL8B, COQ8B, GADD45A, EPHX2, TBK1, VPS8, DZIP3, ELMOD2, KCNK5, ZFAND2A, IFI27L1, GADD45GIP1, RAB5A, TIMM17A, CGREF1, ATXN2,
CCDC150, QSOX1, RAPGEF3, ST20, GATD1, IER2, KBTBD4, FBXO22, MLX, WWP2, IZUMO2, SLC37A4, LAS1L, ARL2, ZNF101, ABTB2, SLC37A3, MIR4661, IARS1, TCEAL4, PSMG3, HOXD1, KIF9-AS1, UGGT2, UTP25,
UGP2, MOSPD2, TMEM184A, ADCYAP1, HINT1, ZNF23, ZDHHC4, SLC38A7, AMOTL2, ABHD8, S100A13, SLC39A11, CRK, MEPCE, FRA10AC1, TRA2A, RPLP1, LSM7, NDUFAF2, RPS27, MECR, DCAKD, PDCD6, TSFM, PMPCB,
METTL13, SLC25A31, PTPN23, BCCIP, NEURL3, AP1M1, SLC31A2, NFXL1, KIF15, JAK2, TRAF3IP2-AS1, ALKAL1, SCARB2, ZNF653, PRPSAP2, GABPB1, RDH14, TMEM60, POR, BOD1L1, SCN9A, RNF138, MED15, GLO1, SUB1,
MIR3936HG, NCKAP1, ATP6AP1, GUSB, THUMPD3, SLC4A2, ZNF292, CMC1, NRAS, UBE4B, RRP1, KLF15, WDR7, RNF139, RASA1, TTC3, RPF2, NAPA, URB1, ANO3, NUP62, DDX46, GDF2, MAK16, RNF44,
GMPPA, RCL1, ZNF324, SNX3, AMPD2, ZBTB14, OAZ1, ZNF276, PCCB, FUCA1, YY1, UPK1B, GPD1, DVL2, NDUFAB1, SCAF8, WLS, ZC3H10, RAB19, SNRPD1, SP3, STAG3L4, MRM1, MIS18BP1, FIP1L1,
GLS, TUBB2B, STARD10, ANAPC11, STK17B, DHRS13, LNP1, POLI, PPP1R14A, MIR145, RPS10, SLC7A5P2, SSR3, ZNF763, RBM19, DUSP2, OSBPL7, PITPNA, MIEF1, MRPL28, SGSH, PRPF38B, PLEKHA8, SNAPC2, KLF12,
SYNCRIP, CCT6B, TNFRSF21, SKIC3, ALG3, NPY2R, SLC16A5, PIGP, HPDL, NOC4L, PMAIP1, FCHO2, ANAPC2, ROMO1, STXBP3, JUN, RPS29, CUTA, FYRD1, CCDC86, KYAT3, DCLRE1B, CRBN, SNHG10, STARD3NL,
PRKN, ECI1, BPNT1, ZNF589, ZNF398, YTHDF2, WRNIP1, HAUS2, PKN2, SNHG20, PPP1CB, QPCT, MIR4530, ZNF593, TEFM, GPR180, HNRNPM, GEMIN7, LAGE3, EXOSC5, GPATCH8, PPP2R3C, S100A6, HOXB7, HMGN3,
POLR3G, SEC22A, HOXA6, CAP1, MZT1, DNAJC8, AMD1, NDUFB7, LCORL, CASTOR1, GLE1, TOGARAM1, NR2C1, SGO1, BEX1, MTHFD2L, TMEM165, TGFBRAP1, MRPL45, RFT1, HSPA2, ZNF543, CREG2, ZFYVE26, ADAMTS20,
GFRA4, ONECUT1, MGAT2, OMA1, ANKRD16, GCN1, DMAP1, QSOX2, RPLP0, EIF4E2, SLC34A2, UBLCP1, ANAPC10, DHODH, SLC7A3, SAR1B, PDE5A, SNX2, ACOX1, IL15RA, WDFY1, RAF1, ADARB2-AS1, BIVM, ECHDC2,
WDR31, TMEM41B, TMPO, PUM3, DUSP26, SLX9, DCK, CD55, DUT, PSMD4, IFT122, IKZF3, METTL3, ARMCX5, SLC25A13, RAMP2, SDC2, TRMT61B, STAMBP, RBBP9, AKR1E2, PTDSS2, SLC9A5, RRP1B, UTP3,
ZDHHC17, MIR2110, WDR43, EID1, SHMT1, YIPF2, ALKBH4, GTF2H3, LAMTOR3, PRSS22, TDRD1, NCOR1, CENPC, DCAF10, SLC1A5, PDP2, NR4A2, DHDDS, TUBG2, SERPINA5, RPL35, ATG4B, CHCHD1, SLC30A5, RAB32,
DNAAF1, TMEM150A, MFGE8, MTHFR, GPR61, RNF185, DIRC3, CAPN10, ABCA1, ARMCX2, PAGE4, TYK2, CCT8, JMJD1C, ZFYVE16, NPC2, HOXD9, DNASE1L1, ECH1, UBE2K, SBNO2, GALNT14, CABIN1, PLA2G4C, BLOC1S6,
MIPEP, ERRFI1, TRIM72, TMEM203, WSB1, AATF, TM7SF2, ETFDH, GSX2, SMC5, UBE2D2, FSTL5, PSMD7, KCTD3, KLHDC4, TRIM68, TRAPPC5, OTUD3, SSR1, LAMTOR2, RAB39A, GUCY2C, EXD2, GGCX, TBC1D20,
TTC27, APPBP2, CTSB, ABHD10, CC2D1B, TMED10, SNORD60, RABGEF1, FAM174B, GUSBP11, SESN2, BCAP29, NUDCD2, SNHG6, UBE2N, ZNF121, STX6, NUDT14, LRWD1, SWSAP1, SLC25A44, RSPO2, PUF60, SMYD4, DRC3,
EIF1B-AS1, PRPF19, TMEM126B, CEP295, LMTK2, TCF12, MED9, MCOLN1, PPP1R15B, BEX4, RIDA, TRMT6, EIF4A3, DNAJB9, PICK1, SPPL2B, DCP1B, HOXA7, RACGAP1, ATP13A2, EPG5, SRSF11, DNTTIP1, STX12, TM6SF2,
UBE3D, MAFG, CAMLG, HBS1L, LCMT1, QTRT1, L3MBTL2, NOM1, MEF2A, IRF3, RHEB, SIVA1, KDM5B, PRDX3, LTN1, ZC3H11A, GRN, UBXN8, LRIG3, CYP27A1, ZBTB1, SRPRA, NDOR1, PIGG, TMEM147,
FEM1B, TERF2, TMSB15B, CNTLN, SAMD12, RNMT, SDHAF2, SH3GLB1, CERS6, EXOSC7, PLA2G3, CEP76, EEF2, KIF20B, BIRC6, MTA2, RPS3A, SGIP1, COA3, PRSS50, FAM168B, DYM, TSEN2, EID2B, NPDC1,
MFHAS1, H2AX, ZNF767P, DIMT1, TOMM20, TRIP6, NOL10, TM7SF3, LXN, ZNF90, SPTLC1, ARPC1A, RPIA, XPO4, DIS3, CEP68, PALB2, BTF3, FREM2, GPM6B, TMEM120A, WAC, RABIF, GK5, TBCB,
NT5DC3, MARCHF8, N4BP2, ELOVL7, GNAS-AS1, POGLUT1, WIPI2, USP3, WASHC2C, PCM1, SYPL1, OTUD7B, CLTA, EMC2, VTA1, CLCN5, CKAP5, IFT172, CYP7B1, HES6, IER3IP1, GPR63, RAB21, PPIL4, ZNF568,
RANBP6, CCDC167, SRRM3, SLC15A4, YTHDC1, TPD52, ZNF253, RSAD1, IPO13, ALG1, R3HCC1, SLC5A6, NCAPH, ZNF512, PRPF38A, SEC61A2, FBXW8, PI4KA, CKMT2, HS3ST3A1, TATDN1, ZMAT3, HOXC11, PDE6B, ZDHHC24,
NEMP1, DDX21, IL17RA, EXOSC1, TBX6, BEX2, RPA1, SPAG6, SLC26A2, LIPT1, GATB, ARMCX3, SOD1, ZNF670, SNX17, TCTA, ACAD8, UTP4, MIR320A, FBXL18, QARS, RPL14, DYNC2I1, GBA1, NTHL1,
LRRC57, EIF3K, ORC1, FAT1, POLR3A, SNRNP48, ZNF483, TAS2R41, PUS7, HIGD2A, CHD8, NUDT16L2P, XRN1, LBH, JRK, AASS, SOX30, PPP2CB, PDCL3, SIRT6, HERC5, HNRNPH1, SRP19, MED23, ADRA2A,
XRCC3, ETV3, ERCC8, ORAI2, CTU2, TBPL2, XRRA1, DPH2, HNRNPA1L2, DIP2B, ZNF582, LACTB2, ZNF783, TBC1D17, SHPRH, RRP8, RTN4IP1, POC1A, FAM234A, CFAP251, METTL1, GPS2, ZSCAN20, GGA1, SCPEP1,
MRPS30, SPAG5, PLEKHA6, SNRPB, FSHR, UNC79, THNSL1, CAGE1, CUL4A, PRRC2C, PCP4, ZWINT, MIR3175, TYW1B, XKR8, HERPUD1, TXNDC16, YKT6, UBE2W, HMGB3, DPEP3, NOTO, ARMC10, ANAPC1, TSGA10IP
